Organism: Saccharomyces cerevisiae S288C
Source: Saccharomyces Genome Database phenotype annotations

Genes whose perturbation gives this phenotype (25):
- ACT1 (actin): conditional, classical genetics, semipermissive temperature (30°C), mitochondrial aggregates PMID:7812049
- ALO1 (D-arabinono-1,4-lactone oxidase): null, classical genetics, mitochondrial inheritance is reduced from 88% in small to medium-sized buds of wt cells to 58% in th PMID:39775849
- ARC18 (Arc18p): null, classical genetics, decreased anterograde mitochondrial movement PMID:16107558
- ARP2 (actin-related protein 2): conditional, classical genetics, elevated temperature (37°C), decreased velocity of mitochondrial movement and loss of directed movement PMID:11248049; null, classical genetics, decreased anterograde mitochondrial movement PMID:16107558
- BUD2 (GTPase-activating protein BUD2): null, classical genetics, reduction in the polarized accumulation of mitochondria at the mother cell tip, with redistribution  PMID:35281729
- BUD5 (Ras family guanine nucleotide exchange factor BUD5): null, classical genetics, reduction in the polarized accumulation of mitochondria at the mother cell tip, with redistribution  PMID:35281729
- FZO1 (mitofusin): null, classical genetics, mitochondria in the null mutant cluster together in 1-2 regions near the plasma membrane, either com PMID:9786948
- GCN5 (histone acetyltransferase GCN5): null, classical genetics, defect in the distribution of mitochondria resulting from the disruption of actin polarization PMID:40725162
- GEM1 (ERMES complex Ca(2+)-binding regulatory GTPase GEM1): null, classical genetics PMID:23682313
- JSN1 (Jsn1p): null, classical genetics, decreased anterograde mitochondrial movement PMID:16107558
- MDM1 (Mdm1p): conditional, classical genetics, elevated temperature (37°C) PMID:2202739; conditional, classical genetics, elevated temperature (37°C), aberrant mitochondrial distribution; fail to segregate mitochondria to the bud PMID:2202739
- MDM10 (Mdm10p): conditional, classical genetics, elevated temperature (37°C), defective mitochondrial inheritance; mitochondria are absent from a large fraction of daughter buds; PMID:8089171; null, classical genetics, permissive temperature (23°C), defective mitochondrial inheritance; mitochondria are absent from a large fraction of daughter buds  PMID:8089171
- MDM20 (Mdm20p): null, classical genetics, elevated temperature (37°C), severe defect in mitochondrial inheritance; 45.1% of cells are lacking mitochondria PMID:12808144; null, classical genetics, defective mitochondrial inheritance PMID:12783868
- MDM36 (Mdm36p): null, classical genetics, impetuous actin-dependent mitochondrial motility with more frequent and pronounced shape changes; lo PMID:20505073
- MFB1 (Mfb1p): null, classical genetics, 86% reduction in the polarized accumulation of mitochondria at the mother cell tip, with a dramatic  PMID:26839174; null, classical genetics, reduction in the polarized accumulation of mitochondria at the mother cell tip, with redistribution  PMID:35281729
- MGE1 (mitochondrial nucleotide exchange factor MGE1): repressible, homozygous diploid, mitochondria sequestered in mother cells PMID:8112465
- MMM1 (ERMES complex subunit MMM1): conditional, homozygous diploid, non-fermentable carbon source | elevated temperature (37°C), large spherical mitochondria contained almost exclusively in the mother cell adjacent to one of the  PMID:8089172
- MMR1 (Mmr1p): null, classical genetics, delay in transfer of mitochondria to the bud; 37% of small budded cells failed to transfer a tubule  PMID:15201867; overexpression, classical genetics, 80% of budded cells accumulate mitochondria abnormally in the bud PMID:15201867; null, classical genetics, decrease in the accumulation and anchorage of mitochondria in the bud tip and increase in the accumu PMID:22119524; 1 more
- MYO2 (myosin 2): conditional, classical genetics, permissive temperature (25°C), 70% of large-budded cells accumulate mitochondria at the bottom of the mother cells and exhibit defe PMID:12391144
- NAT3 (peptide alpha-N-acetyltransferase complex B subunit NAT3): null, classical genetics, elevated temperature (37°C), defective mitochondrial inheritance; 28.5% of cells are lacking mitochondria PMID:12808144; null, classical genetics, defective mitochondrial inheritance PMID:12783868
- NUM1 (Num1p): null, classical genetics, impetuous actin-dependent mitochondrial motility with more frequent and pronounced shape changes; lo PMID:20505073; reduction of function, classical genetics, loss of mitochondrial cortical tethering PMID:23341591; null, classical genetics, localization of mitochondria to the maternal cell cortex is abolished; accumulation and anchorage of PMID:26839174
- OLE1 (stearoyl-CoA 9-desaturase): conditional, classical genetics, permissive temperature (32°C) PMID:1955472; conditional, classical genetics, elevated temperature (37°C), aberrant mitochondrial distribution; fail to segregate mitochondria to the bud PMID:2202739
- PTC1 (type 2C protein phosphatase PTC1): null, classical genetics, decreased accumulation of mitochondria in the bud tip and increased accumulation in the distal tip o PMID:22119524; null, classical genetics, elevated temperature (38°C), mitochondrial fail to move from the mother cell to the multiple buds in the null mutant subject to h PMID:37042757
- RSR1 (Ras family GTPase RSR1): null, classical genetics, reduction in the polarized accumulation of mitochondria at the mother cell tip, with redistribution  PMID:35281729
- YPT11 (Rab family GTPase YPT11): conditional, classical genetics, elevated temperature (37°C), mitochondrial are not transmitted into 24.5% of small buds compared to only 10.6% in wt cells at ele PMID:12391144; null, classical genetics, mitochondrial are not transmitted into 26.7% of small budded cells compared to only 11.5% in wt cell PMID:12391144; overexpression, classical genetics, 82% of middle-sized cells overexpressing Ypt11p accumulate mitochondria in the bud, compared to <0.5 PMID:12391144; 5 more

Phenotype: mitochondrial distribution: abnormal
The localization and placement of mitochondria within a cell or between separating cells.
